protein complex involved in cell-cell adhesion
Rattus norvegicus, Gene Ontology annotations

Any protein complex that is capable of carrying out some part of the process of cell-cell adhesion.

Identifier: GO:0098635
Parent terms: is a protein complex involved in cell adhesion
Child terms with annotated genes: galectin complex (2)
Aspect: cellular component
Evidence codes: IDA direct assay; IPI physical interaction; ISO sequence orthology; ISS sequence or structural similarity

Genes annotated directly (5):
- Nlgn1 (neuroligin 1): part of, IPI PMID:14522992
- Cttn (cortactin): part of, IDA PMID:15383621
- Nrxn1 (neurexin 1): part of, ISO
- Izumo1 (izumo sperm-oocyte fusion 1): part of, ISS; ISO
- Glipr1l1 (GLIPR1 like 1): part of, ISO

Further genes annotated to more specific terms (2):
Lgals1 Lgals2
